Syncerus caffer: curated Gene Ontology annotations
Source: UniProt-GOA
Evidence codes: ISS sequence or structural similarity

cytochrome-c oxidase activity (molecular function, GO:0004129)
- MT-CO3 (Cytochrome c oxidase subunit 3): enables, ISS
- MT-CO2 (Cytochrome c oxidase subunit 2): enables, ISS; contributes to, ISS

necroptotic signaling pathway (biological process, GO:0097527)
- TNF alpha (Tumor necrosis factor): involved in, ISS

respiratory chain complex IV assembly (biological process, GO:0008535)
- MT-CO3: involved in, ISS

mitochondrial inner membrane (cellular component, GO:0005743)
- MT-CO3: located in, ISS
- MT-CO2: located in, ISS
- MT-CYB (Cytochrome b): located in, ISS

respiratory chain complex IV (cellular component, GO:0045277)
- MT-CO3: part of, ISS
- MT-CO2: part of, ISS
